hypodermis disorganized WBPhenotype:0000189
Caenorhabditis elegans, WormEnrichr library Phenotypes WormBase 2018

Set type: genes associated with a phenotype

Genes (11):
- apr-1 (Adenomatous polyposis coli protein;Adenomatous polyposis coli protein-related protein 1)
- ceh-18 (Homeobox protein ceh-18;POU domain protein)
- F56A11.6 (uncharacterized protein)
- gex-2 (Cytoplasmic FMR1-interacting protein homolog)
- gex-3 (Membrane-associated protein gex-3)
- glp-1 (glp-1/Notch intracellular domain)
- pst-1 (Adenosine 3'-phospho 5'-phosphosulfate transporter 1)
- tbx-8 (T-box transcription factor tbx-8)
- ten-1 (EGF-like domain-containing protein;Teneurin-1;Tox-GHH domain-containing protein)
- vab-3 (Paired box protein 6 homolog)
- wip-1 (WH2 domain-containing protein)
